regulation of signal transduction
Candida albicans SC5314, Gene Ontology annotations

Any process that modulates the frequency, rate or extent of signal transduction.

Identifier: GO:0009966
Parent terms: is a regulation of cell communication; is a regulation of signaling; is a regulation of response to stimulus
Regulates: regulates signal transduction
Child terms with annotated genes: regulation of G protein-coupled receptor signaling pathway (3); positive regulation of signal transduction (28); negative regulation of signal transduction (40); adaptation of signaling pathway (1); regulation of intracellular signal transduction (75); regulation of glucose mediated signaling pathway (5)
Aspect: biological process
Evidence codes: IBA biological aspect of ancestor; IEA electronic annotation

Genes annotated directly (2):
- CAALFM_C402860WA (uncharacterized protein): acts upstream of or within, IEA
- TAP42: acts upstream of or within, IEA

Genes annotated directly: involved in, IBA (4):
CAALFM_CR09230CA, SAP155, SAP190, CAALFM_C108680CA

Further genes annotated to more specific terms (82):
ASC1, BUB2, BUD2, CAALFM_C104780CA, CAALFM_C109320CA, CAALFM_C109610WA, CAALFM_C109910CA, CAALFM_C111730WA, CAALFM_C200870WA, CAALFM_C202930CA, CAALFM_C206090WA, CAALFM_C207020CA, CAALFM_C304460WA, CAALFM_C406670WA, CAALFM_C600260WA, CAALFM_C603380WA, CAALFM_C701270CA, CAALFM_C702090CA, CAALFM_C702670WA, CAALFM_C703480WA, CAALFM_CR01130WA, CAALFM_CR03180WA, CAALFM_CR08680CA, CAALFM_CR10510WA, CDC14,
CDC28, CDC5, CDC55, CGR1, CHK1, CLA4, CMK2, CPP1, CSC25, CST20, GCN2, GCN3, GEA2, GLC7, GTR1, IML1, IPL1, IRA2, LRG1, MKC1, MKK2, MOB1, MSB2, NPR2, OFD1,
PDE1, PDE2, PKC1, PPZ1, PSY4, PTC1, PTP3, RAD6, RAS1, RGD1, RHB1, RHO2, RPS23A, RTS1, SAC7, SAP30, SCH9, SDD3, SEC13, SEC7, SEH1, SNF1, SRV2, SSK1, SSK2,
SST2, SSY1, TEP1, TFS1, TPD3, TSC2, YPK1
